negative regulation of retinal cell programmed cell death
Rattus norvegicus, Gene Ontology annotations

Any process that stops, prevents, or reduces the frequency, rate or extent of programmed cell death that occurs in the retina.

Identifier: GO:0046671
Synonyms: down regulation of retinal programmed cell death; down-regulation of retinal programmed cell death; downregulation of retinal programmed cell death; negative regulation of retinal programmed cell death
Parent terms: is a negative regulation of programmed cell death; is a regulation of retinal cell programmed cell death; is a negative regulation of developmental process
Regulates: negatively regulates retinal cell programmed cell death
Aspect: biological process
Evidence codes: ISO sequence orthology

Genes annotated directly (3):
- Tmem215 (transmembrane protein 215): acts upstream of or within, ISO
- Bcl2 (BCL2, apoptosis regulator): acts upstream of or within, ISO
- Bhlhe23 (basic helix-loop-helix family, member e23): acts upstream of or within, ISO
